# phosphatidylinositol N-acetylglucosaminyltransferase activity

Organism: Macaca mulatta
Source: Gene Ontology annotations
Aspect: molecular function
Evidence codes: IBA biological aspect of ancestor; IEA electronic annotation

Catalysis of the reaction: UDP-N-acetyl-D-glucosamine + phosphatidylinositol = UDP + N-acetyl-D-glucosaminylphosphatidylinositol.

Genes annotated directly (3):
- PIGA (phosphatidylinositol glycan anchor biosynthesis class A): enables, IBA; IEA
- PIGP (phosphatidylinositol glycan anchor biosynthesis class P): enables, IEA
- PIGQ (phosphatidylinositol glycan anchor biosynthesis class Q): contributes to, IEA

Identifier: GO:0017176
Parent terms: is a acetylglucosaminyltransferase activity
